Organism: Rattus norvegicus
Source: miEAA, GO Annotations indirect mature

microRNAs (4):
- rno-miR-103-3p
- rno-miR-19b-3p
- rno-miR-107-3p
- rno-miR-27a-3p

microRNA set: regulation of fatty acid metabolic process (GO:0019217)
